microRNA set: CENPC
Species: Homo sapiens
Database: miEAA, NPInter mature

microRNAs (1):
- hsa-miR-216a-3p
